Set: regulation of cellular pH (GO:0030641)
Species: Danio rerio
Database: FishEnrichr library GO Biological Process 2018
Set type: genes annotated to a Gene Ontology biological process

Genes (35):
atp6ap1b, ca15b, cln3, cxcl12a, cxcl12b, cxcr4b, nherf1a, si:ch211-117c9, si:ch211-48m9, slc26a1, slc26a10, slc26a2, slc26a3.1, slc26a4, slc26a5, slc26a6.1, slc26a6l1, slc4a10a, slc4a10b, slc4a11, slc4a1a, slc4a1b, slc4a2a, slc4a2b, slc4a4a,
slc4a4b, slc4a5b, slc4a7, slc4a8, slc9a2, slc9a5, slc9a6a, slc9a6b, slc9a7, slc9a8
